# ribonuclease T2 activity

Organism: Danio rerio
Source: Gene Ontology annotations
Aspect: molecular function
Evidence codes: IEA electronic annotation; ISS sequence or structural similarity

Catalysis of the reaction: a ribonucleotidyl-ribonucleotide-RNA + H2O = a 3'-end 3'-phospho-ribonucleotide-RNA + a 5'-end dephospho-ribonucleoside-RNA + H+. This reaction is a two-stage endonucleolytic cleavage to nucleoside 3'-phosphates and 3'-phosphooligonucleotides with 2',3'-cyclic phosphate intermediates.

Genes annotated directly (2):
- rnaset2l (ribonuclease T2, like): enables, IEA
- rnaset2 (ribonuclease T2): enables, IEA; ISS

Identifier: GO:0033897
Synonyms: acid ribonuclease activity; acid RNase activity; base-non-specific ribonuclease activity; Escherichia coli ribonuclease I' ribonuclease PP2 activity; non-base specific ribonuclease activity; nonbase-specific RNase activity
Parent terms: is a RNA endonuclease activity; is a phosphorus-oxygen lyase activity
